Organism: Saccharomyces cerevisiae S288C
Source: Alliance of Genome Resources disease annotations
Evidence codes: IEA electronic annotation

Associated genes (1):
- RPC40 (DNA-directed RNA polymerase core subunit RPC40): implicated via orthology, IEA based on POLR1C (Hsa)

Disease: Treacher Collins syndrome 3
A Treacher Collins syndrome that has material basis in compound heterozygous mutation in the POLR1C gene on chromosome 6p21.
Identifier: DOID:0080791
Synonyms: Mandibulofacial Dysostosis, Treacher Collins Type, Autosomal Recessive; TCS3
Parent terms: is a autosomal recessive disease; is a Treacher Collins syndrome
